hsa-miR-2278
Homo sapiens, Harmonizome dataset TargetScan Predicted Nonconserved microRNA Targets

Link: http://www.targetscan.org/cgi-bin/targetscan/vert_70/targetscan.cgi?mirg=hsa-miR-2278
Set type: microRNA
Association: target gene-microRNA associations predicted using nonconserved miRNA seed sequences
Measurement: association by computational motif search

Genes (509):
PADI4, HTATIP2, LUC7L3, SCAPER, ELAPOR2, UBTD2, PAX9, JPH1, CCHCR1, TYRP1, SH3BP5, NBN, ZNF33B, COX15, GPR174, SPRED1, CRIM1, SYNRG, CR2, SPAG16, PCLO, FKBP5, KRTAP10-11, NIPSNAP3B, AFTPH,
BRDT, PLEKHA3, RIMKLA, PIGG, ACSBG2, LIN52, USP25, PRKAR1A, TREM1, PECAM1, NR3C1, ZFP28, PFAS, MCM10, HARS2, MATN1, SERINC1, CCBE1, TRIM10, NEK9, IDO2, OXNAD1, APOOL, GPATCH2L, ZNF780A,
PLEKHG1, PATL1, TNFAIP6, ANKRD28, PTH, RTL8C, CDV3, MYL1, DPYSL3, TCAIM, OCSTAMP, DNPH1, SEMA4F, PPM1M, BBOX1, SMLR1, EGLN3, SLAMF8, GPAT2, PHACTR2, C1QTNF9, GCNT1, LZTR1, ECEL1, FFAR2,
CD164, USH1C, B3GNT4, CCDC190, SLC47A2, NRAS, NHLH2, C1orf74, GRIN2A, GPX3, CELF1, SCN1A, SLC36A2, AP3M2, POLR2J, RTL8A, GLO1, SPP2, GNAT1, GPD1L, GLYCTK, IL18BP, DEF6, SVEP1, MAP3K7,
PDP1, MUC20, ATRX, TGFB3, ZBED10P, DOP1A, SEPTIN2, KRTAP5-11, VEZF1, CLN5, ABCA5, RBP1, RHOA, OPRPN, ACAA1, MTHFR, LCORL, SIGLEC1, SMCO3, HDIP1, CDAN1, CAMSAP1, GPC6, CTBP2, SORBS2,
DYNLT3, RIC3, SERPINB2, GPR143, ACSL5, MAX, PRPF38A, SLC25A30, REG4, SUMO1, NICN1, ENPP4, MESP2, TIFA, TRAPPC13, DEFB126, IFT27, PI4K2A, FASTKD2, KBTBD4, AP5B1, PAX3, SLC38A1, IP6K3, TMEM268,
TMEM41B, ADH1C, ALDH2, PAPSS2, TRMT6, SMAGP, TACO1, TACC1, DSC3, FCRL1, CPT1A, VEGFB, KRTAP5-2, EDA, TMEM218, FUCA1, SLC26A7, RBFA, ST6GALNAC5, TRAM1L1, CLIC6, NUAK2, RPA2, EPYC, RPL7,
PIGR, AP4S1, RBM34, TFF1, ELOVL1, RNF4, ACSL1, PELI1, AIPL1, FAM185A, ARFGEF1, CSF1, PHTF2, GFPT2, PGGT1B, PRCC, UTY, SLC35A5, HLA-DPB1, TMTC3, ELF3, KRTCAP3, FCGBP, ANKRD33, UBE4A,
LAMC2, TTC39C, ERG28, TPGS2, CKAP5, C5orf63, SF3B3, GXYLT1, TSBP1, GRB7, TNFAIP1, RET, ADAM22, AQP6, SIRT5, DKK3, CHRNA9, ZNF41, PARP9, PUM2, GUF1, NETO2, ITGA9, TERF2, CD6,
PBX1, VGLL4, MTMR7, PRSS16, GABRA5, TTL, HADHB, USP48, HHEX, EIF4A3, NR3C2, SUV39H1, STIL, ZC4H2, OR7A5, SLN, RABIF, NADK2, DUS4L, KCTD15, CLINT1, CCDC169, ZNF605, ITGB8, DNAJC27,
IRF2BPL, NOS3, ALOX5AP, ERP27, UBE2L3, SELE, SMIM21, ZNF81, PRC1, KCNN4, IFIT5, TNFRSF1A, FYCO1, C3orf70, PKM, ZNF587B, KALRN, ZFP64, INVS, CDC42SE2, SPG7, SLC26A2, MLEC, SIRAL1, ZNF567,
CFAP141, TRUB1, PARD6G, RYR2, RAC2, LATS2, LINC02874, EDC3, SOST, NHSL1, STK33, CEACAM5, ITGA4, TMEM41A, GOLPH3, GPX5, MET, SELENOK, E2F7, TSPAN18, ZXDB, ADGRG5, CASP7, PDK3, DUSP14,
PDK1, DYNC1LI2, ASH2L, DNAJC30, PPIL4, PTPN22, ZBTB10, CDYL, RANBP3L, NKX3-1, USP10, HRH1, AQP2, SYNE2, AP5M1, CDPF1, BLTP3B, ASAP2, CREB3L1, TRIM4, CCDC91, SHTN1, RGPD6, RPH3A, C9orf72,
ZFP82, CPLX4, STAG3L4, MCPH1, CD80, TAL1, CAMK1G, RGPD8, CFAP58, ACADL, GFAP, GNE, EIF5A2, ZNF365, PSD, ZNF584, FIGNL1, ZNF319, EBF4, VPS37A, ADAMTS2, C2orf42, INCA1, ODF2L, ST13,
RAB3IP, ATP10B, RNF26, MYLK4, STX8, MYOZ3, PDE8B, CYP2U1, MAD2L1BP, CAP1, KIAA0232, ARMCX6, SP100, KRT6B, NDST1, IGFBP1, PCSK9, ARHGEF35, ARHGEF26, ANKRD36B, F11R, MAPK14, DCLK2, OLFML2A, ARL8B,
NHLRC1, STXBP4, MCF2L2, ERCC4, DLGAP4, RTL5, DPH6, TEC, NCMAP, BAG1, TNR, C8orf34, POU2AF2, HMGA2, BORCS7, KLF9, WDR64, ELOVL7, LBP, HPSE2, MSL3, NT5C3B, FNBP1L, CNTNAP3B, GLRA2,
PIPOX, CEP43, STMP1, ADH6, GAD1, BRCC3, BCCIP, SHANK2, CEACAM6, EIF1AX, TSPEAR, PIKFYVE, SPRR3, VPS33B, PACSIN1, LHX4, EXPH5, KPRP, PCARE, PARP16, ERV3-1, LYRM4, BECN1, IQCH, SLAIN1,
ARPP19, WT1, PIGL, DISC1, HOXD8, GGCT, PDE7B, ZNF670, TXNIP, NYAP2, KRT26, RHAG, ZNF552, SPIN1, IFT46, PRKAR1B, ZNF417, POLR1F, DOCK8-AS1, EVI2A, ABCG5, ETV3L, AKT2, SLC17A6, RAB3B,
RNF212, KCTD2, SYT6, MIEF2, RDH16, TARS2, SAXO6, PPP2R5A, CRH, PPP2R5C, LINC03042, SH3GLB1, XPO6, MAPRE2, MICU1, TRABD2A, CTTNBP2NL, APH1B, COP1, HNRNPU, GDE1, HCAR1, SEC23A, CPS1, MTCL2,
SGCB, INKA2, KCNJ10, HSPBAP1, BTBD6, PACS2, RAB8A, OR51E1, JMJD4, CCNI2, PDHA1, TEX2, ADAT3, FASN, MAFF, SLC9A6, DNMT3B, VWF, TNFRSF21, ZNF337, STK4, CDC14A, NXPH1, BOLA1, IL22RA2,
PPIL1, ZNF230, ZSCAN32, NBPF14, ANKRD34A, KCND1, GCC1, LCE6A, IL40
